Organism: Danio rerio
Source: FishEnrichr library GO Biological Process 2018
Set type: genes annotated to a Gene Ontology biological process

Genes (22):
- cacng2a (calcium voltage-gated channel auxiliary subunit gamma 2a)
- shank3b (SH3 and multiple ankyrin repeat domains 3b)
- cacng3b (calcium voltage-gated channel auxiliary subunit gamma 3b)
- si:ch1073-450f2
- cacng2b (calcium voltage-gated channel auxiliary subunit gamma 2b)
- shisa7b (shisa family member 7)
- cacng3a (calcium voltage-gated channel auxiliary subunit gamma 3a)
- cacng5a (calcium voltage-gated channel auxiliary subunit gamma 5a)
- cacng7b (calcium voltage-gated channel auxiliary subunit gamma 7b)
- cacng4b (calcium voltage-gated channel auxiliary subunit gamma 4b)
- cacng5b (calcium voltage-gated channel auxiliary subunit gamma 5b)
- prnprs3 (prion protein, related sequence 3)
- shisa9b (shisa family member 9b)
- shank3a (SH3 and multiple ankyrin repeat domains 3a)
- cacng8a (calcium voltage-gated channel auxiliary subunit gamma 8a)
- shank1 (SH3 and multiple ankyrin repeat domains 1)
- shisa9a (shisa family member 9a)
- cacng4a (calcium voltage-gated channel auxiliary subunit gamma 4a)
- shisa8b (shisa family member 8b)
- cacng8b (calcium voltage-gated channel auxiliary subunit gamma 8b)
- cacng7a (calcium voltage-gated channel auxiliary subunit gamma 7a)
- shank2b (SH3 and multiple ankyrin repeat domains 2b)

Gene set: regulation of neurotransmitter receptor activity (GO:0099601)
